dense fibrillar component
Mus musculus, Gene Ontology annotations

A structure found in the nucleolus, which contains newly synthesized preribosomal RNA (pre-rRNA) and a collection of proteins.

Identifier: GO:0001651
Parent terms: is a cellular anatomical structure; part of nucleolus
Aspect: cellular component
Evidence codes: IEA electronic annotation; ISO sequence orthology

Genes annotated directly (3):
- Gar1 (GAR1 ribonucleoprotein): located in, ISO PMID:11074001
- Snu13 (SNU13 homolog, small nuclear ribonucleoprotein (U4/U6.U5)): located in, IEA
- Top1 (topoisomerase (DNA) I): located in, ISO; IEA

Genes annotated directly: located in, ISO (4):
Ctcf, Fbl, Nucleolin, Vdr
